Organism: Homo sapiens
Source: ENCORI (starBase), predicted sites supported by Argonaute CLIP-seq

Targets (1232):
A4GALT, ABCA1, ABCF2, ABHD12, ABHD2, ABHD4, ABI2, ABL1, ABL2, AC011462.1, AC132217.2, AC244197.3, ACLY, ACTB, ACVR1B, ADAM11, ADAMTS5, ADARB1, ADCY3, ADCY6, ADCY9, ADD1, ADGRL1, ADM, AFF4,
AGO3, AGRN, AHCY, AHNAK, AIFM1, AKAP11, AKAP13, AKAP6, AKAP8, AKT2, AL358472.7, AL365205.1, ALG12, ALPP, AMMECR1L, AMOTL1, AMOTL2, AMPD2, ANGEL1, ANKRD13D, ANKRD49, ANKRD52, ANTXR1, AP000944.5, AP001453.3,
AP1M1, AP2A1, AP2B1, AP2M1, APBB1, APH1A, APLP2, APMAP, AQP3, AQP4, ARF1, ARF3, ARFGAP1, ARFGAP2, ARHGAP1, ARHGAP17, ARHGAP26, ARHGEF11, ARHGEF12, ARHGEF40, ARID3A, ARID3B, ARK2N, ARL4D, ARL6IP4,
ARL8A, ARLN, ASB1, ASH1L, ATAD3B, ATG16L1, ATOSB, ATP6V1G1, ATP7B, ATP8B2, ATP9A, ATXN2L, ATXN7L3, AUTS2, AVL9, AXIN1, AXL, AZIN1, B3GALT6, B4GALT1, B4GALT5, BAHD1, BAK1, BANP, BAP1,
BBC3, BBX, BCAP31, BCAR1, BCAT1, BCKDHA, BCL2L1, BCL2L11, BCL2L2-PABPN1, BCL7A, BET1, BEX4, BLOC1S1, BLOC1S5-TXNDC5, BLTP3A, BMPR2, BORCS6, BRD4, BRPF1, BRWD3, BTG1, BTG2, C11orf68, C17orf58, C19orf47,
C1QTNF6, C6orf132, C6orf89, CALM3, CAMK2A, CAMKK2, CAMTA2, CANT1, CAPN15, CAPZB, CARM1, CASKIN2, CBX2, CBX4, CBX6, CC2D1A, CCDC117, CCDC134, CCDC137, CCDC6, CCDC78, CCDC88C, CCDC9B, CCND2, CD151,
CD276, CD2BP2, CD55, CD59, CD70, CD81, CDC42, CDC42BPA, CDC42BPG, CDC42EP2, CDC42EP3, CDC42EP4, CDC42SE1, CDK14, CDK16, CDK17, CDK2AP2, CDK6, CDKN1A, CDON, CDR2, CDS2, CEBPZOS, CELSR2, CENPB,
CEP170B, CFAP263, CHAC1, CHD8, CHD9, CHDH, CHIC1, CHMP7, CHP1, CHRNA2, CHTF8, CHURC1, CIAO3, CIC, CILK1, CISH, CLIP3, CLK3, CLOCK, CLPTM1L, CLSTN1, CNIH2, CNKSR2, CNN2, CNNM1,
CNOT2, CNP, CNPY3, CNTNAP4, COL6A1, COPS7B, COPZ1, COX18, CPD, CPSF7, CRAT, CRCP, CREBRF, CRTAP, CRTC2, CRY2, CSK, CSNK1G2, CSNK2A1, CTDSP1, CTDSPL, CTSD, CUX1, CYB561D1, CYB561D2,
CYB5D1, CYB5R3, CYB5R5, CYP26B1, DAG1, DAZAP2, DCAF4L2, DCAF7, DCP1A, DCP1B, DCTN2, DCTN4, DCTN5, DDA1, DDAH1, DDIT4, DDX6, DEF8, DENND6A, DEPP1, DERPC, DESI1, DGKZ, DHCR24, DIAPH1,
DICER1, DIRAS1, DIS3L2, DLST, DNAJB1, DNAJC14, DNAJC16, DNMT3A, DNMT3B, DOLPP1, DPP8, DPP9, DPYSL5, DRC4, DUS2, DUSP18, DUSP2, DUSP22, DUSP5, DVL2, DYNC1LI2, DYNLL2, E2F2, EDEM1, EFCAB14,
EFHD2, EFNA1, EFNA3, EFR3A, EGFR, EHD1, EHD4, EIF1AX, EIF4A1, EIF4B, EIF4G1, ELAVL1, ELF4, ELN, ELOF1, ELOVL1, ELOVL6, EMC1, EMC10, EMILIN3, EN2, ENDOD1, ENO1, ENO2, ENSA,
ENTR1, EP300, EPHA2, EPHB3, EPHB4, EPRS1, ERBB3, ERBIN, ERF, ERGIC1, ERMP1, ERP29, ESRP1, ETV3, EVI5L, EXOC7, EYA3, FADS1, FADS2, FADS3, FAM107A, FAM168A, FAM168B, FAM169A, FAM20B,
FAM3A, FAM53B, FAM89A, FANCA, FBLIM1, FBLN1, FBRS, FBXL16, FBXL19, FBXO33, FGFR1, FGFR3, FGFRL1, FIBCD1, FIGNL2, FKBP10, FKBP2, FKBP5, FKRP, FLNC, FLT1, FNBP1, FNDC4, FOSL2, FOXK1,
FOXO1, FOXO3, FOXP4, FOXRED2, FRAT2, FRMD5, FRS2, FSCN1, FSTL1, FURIN, FZD5, FZR1, GABARAPL1, GALNT2, GANAB, GATA4, GATAD2A, GATM, GDAP1, GET3, GFER, GFOD1, GGA1, GGA3, GIGYF1,
GIPC1, GIT1, GJB1, GLCE, GMEB2, GNA11, GNAZ, GNG2, GNPNAT1, GNS, GOLGA1, GOLGA2, GPATCH2L, GPATCH8, GPC1, GPR157, GPRC5B, GPX3, GRB2, GRK2, GRK3, GRK5, GRN, GRPEL2, GSE1,
GSK3A, GTF3C4, GTPBP1, H1-0, H6PD, HADHA, HAX1, HBEGF, HDAC7, HEG1, HES6, HEY1, HGSNAT, HIC2, HIF1AN, HIP1, HIPK1, HIPK2, HMBOX1, HMGA2, HMGB3, HMGCR, HMGXB3, HNRNPH2, HNRNPL,
HNRNPUL1, HNRNPUL2, HOOK1, HOXA10, HOXA3, HOXB3, HOXC4, HSPA8, HSPB7, HSPG2, HYCC1, HYCC2, ICMT, IDS, IER5, IFNAR2, IFT46, IGF1R, IGF2, IGF2BP1, IGF2BP3, IGF2R, IGFBP5, IKBIP, IKBKB,
IL18BP, IL6R, ILF3, ILRUN, IMPDH1, INHBB, INPP5A, INPP5K, INSR, IPMK, IPO7, IPO8, IQSEC2, IREB2, IRF8, IRF9, ISLR, IST1, ITGA3, ITGA5, ITGA6, ITGB3, ITGB4, ITPRIP, ITSN1,
JADE1, JMJD8, JOSD1, KANK1, KCMF1, KCNA7, KCNC4, KCTD10, KCTD15, KCTD20, KCTD7, KDELR1, KDELR2, KDM2A, KDM4B, KDM5A, KDM5B, KIF26A, KIF3C, KIF5C, KLF15, KLF16, KLF3, KLHL25, KMT2A,
KMT2C, KMT2D, KPNA4, KPNA6, KXD1, L1CAM, LAMC1, LAMP1, LAMP2, LARP1, LARP4B, LARS2, LAS1L, LASP1, LDOC1, LEMD2, LETM1, LIFR, LIMD1, LIMD2, LIMK2, LINGO1, LMAN2, LMF2, LMNB2,
LMTK2, LNPEP, LONRF2, LOXL3, LPCAT1, LPIN3, LRCH4, LRIG1, LRPPRC, LRRC41, LRRC8A, LRRC8B, LRRFIP2, LSM11, LSM14B, LSM4, LSS, LUC7L2, LUZP1, LYPD3, MAF1, MAFG, MAFK, MAGEF1, MAML1,
MAN2A2, MANBA, MAP2K3, MAP2K7, MAP3K14, MAP3K3, MAP4, MAP4K5, MAP7D1, MAPK8IP2, MAPK8IP3, MAPKAPK2, MARCHF5, MARCHF8, MARS2, MASP1, MAT2A, MAU2, MAZ, MBD3, MBNL3, MBP, MBTD1, MBTPS1, MCFD2,
MECP2, MED22, MED28, MED29, MEF2D, METRN, METTL21A, MEX3A, MFN2, MGLL, MIDEAS, MIDN, MIEF1, MIER3, MINK1, MITF, MKNK2, MLEC, MLLT1, MLXIP, MMP15, MNT, MOBP, MOGS, MRO,
MRPL12, MRPL19, MRPL30, MRPL35, MRPS11, MRRF, MSI1, MSL1, MSN, MTCH2, MTMR3, MTSS2, MXD4, MYBL2, MYDGF, MYO1C, MYO9B, MYORG, MYRF, NAA40, NAA60, NACC1, NACC2, NAV2, NCAPD3,
NCDN, NCOA5, NDRG1, NDRG2, NDRG4, NDST1, NECTIN1, NFATC3, NFE2L1, NFIC, NFIX, NIBAN2, NISCH, NKIRAS2, NKX3-1, NLN, NMNAT2, NONO, NOTCH1, NOTCH3, NPNT, NR2C2, NR2F6, NR4A2, NRIP3,
NSD2, NSG2, NSMF, NT5DC3, NTSR1, NUB1, NUCB1, NUCKS1, NUDCD3, NUMB, NUP188, NYNRIN, OAZ2, OGFOD2, OPA3, ORMDL3, OSBP, OSBPL1A, OSBPL5, OTUD5, OTUD7B, OTULIN, P2RX4, P4HTM, PABPN1,
PACS1, PAQR4, PAQR5, PAQR6, PARD6G, PATL1, PATZ1, PBLD, PBRM1, PBX1, PC, PCBP4, PCDH1, PCDHGA1, PCDHGA10, PCDHGA11, PCDHGA12, PCDHGA2, PCDHGA3, PCDHGA4, PCDHGA5, PCDHGA6, PCDHGA7, PCDHGA8, PCDHGA9,
PCDHGB1, PCDHGB2, PCDHGB3, PCDHGB4, PCDHGB5, PCDHGB6, PCDHGB7, PCDHGC3, PCDHGC4, PCDHGC5, PCIF1, PCYT2, PDE4A, PDE4B, PDGFA, PDHA1, PDPR, PDXK, PEDS1, PFAS, PFKL, PGF, PGP, PGPEP1, PGRMC2,
PHAF1, PHB2, PHC2, PHF19, PHF21A, PHF6, PHF8, PHLPP1, PHYHD1, PIGS, PIK3R3, PIM1, PIM2, PIM3, PIP4K2B, PIP5K1C, PITHD1, PKD1, PLA2G15, PLD2, PLEK, PLEKHM2, PLOD1, PLOD3, PLSCR3,
PLXNA1, PLXNA3, PLXND1, PMEPA1, PMF1, PNKD, PNPO, PODXL, POGZ, POLDIP3, POLL, POLR2C, POLR3D, POLR3H, POMGNT1, POPDC1, POU2F1, POU3F2, PPIC, PPM1F, PPM1G, PPP1R12B, PPP1R12C, PPP1R16B, PPP2R5E,
PPP4R3A, PPP5C, PPP6R1, PPP6R2, PPP6R3, PPTC7, PRDX1, PREX1, PRKAB2, PRKAR1B, PRKCA, PRMT1, PRP4K, PRR12, PRRC1, PRRC2C, PRRG1, PRRX1, PRTG, PSD4, PSMC4, PSMD3, PSMD7, PSME3, PTAR1,
PTBP1, PTCH1, PTGFRN, PTPA, PTPDC1, PTPN11, PTPN21, PTPN3, PTPRD, PTPRE, PTPRF, PTPRG, PTPRU, PTRH1, PURB, PVR, PWWP3A, PXDC1, PXN, PYGB, PYGO2, QSOX2, RAB11FIP1, RAB11FIP3, RAB11FIP4,
RAB11FIP5, RAB1A, RAB22A, RAB31, RAB3D, RAB5B, RAB8A, RAB8B, RABL6, RAF1, RAI1, RAI14, RALA, RANGAP1, RAPGEF1, RAPGEF2, RAPGEF5, RARA, RARG, RASAL2, RASL11B, RBM14, RBM33, RC3H2, RCAN1,
RCC2, RCE1, REEP5, RELL1, RETREG3, RFNG, RGS16, RGS3, RHBDD3, RHOBTB1, RHOC, RHOF, RIMS3, RIMS4, RIT1, RNF141, RNF169, RNF182, RNF185, RNF213, RNF26, RNF38, RNF44, RPA2, RPL13,
RPL13A, RPL23A, RPL36A-HNRNPH2, RPN1, RPS6KB1, RPS6KC1, RPTOR, RPUSD1, RREB1, RSL1D1, RSRP1, RTCB, RTF2, RUSC2, SACK1D, SAMD10, SAPCD2, SBF2, SCAMP1, SCAMP5, SCARB1, SCD, SCML2, SDC1, SDC4,
SEC22A, SEC24C, SEC61A1, SELENON, SEMA4B, SEMA6A, SEMA7A, SEPTIN7, SEPTIN9, SERP1, SERPINE1, SFN, SFT2D2, SGPL1, SH3BP2, SH3BP4, SH3PXD2A, SHANK3, SHMT2, SHROOM4, SIRPA, SIRT6, SIX4, SLC11A2, SLC12A9,
SLC16A3, SLC17A7, SLC1A5, SLC20A2, SLC22A17, SLC22A23, SLC25A1, SLC25A22, SLC25A25, SLC25A44, SLC27A4, SLC29A3, SLC29A4, SLC2A10, SLC2A8, SLC30A3, SLC36A1, SLC38A1, SLC38A12, SLC39A1, SLC39A14, SLC41A1, SLC43A3, SLC44A2, SLC45A3,
SLC45A4, SLC4A7, SLC66A1, SLC6A6, SLC6A9, SLC7A1, SLC7A2, SLC9A1, SLF2, SLFN5, SMARCC1, SMARCD1, SMARCD2, SMCR8, SMG1, SMG5, SMIM8, SMO, SMOC1, SMPD4, SNAP29, SNIP1, SNTB2, SNX18, SNX27,
SNX8, SOCS1, SORBS1, SORBS2, SOX4, SP1, SPDEF, SPNS1, SPON2, SPOPL, SPRY4, SPRYD3, SPSB1, SQSTM1, SREBF1, SREBF2, SRF, SRRM2, SRRM4, SRSF1, SS18L1, SSH1, SSH2, SSR1, SSR2,
SSR3, SSRP1, ST3GAL4, ST6GAL1, STAC2, STAT3, STC2, STING1, STIP1, STK35, STK38, STMN3, STRIP1, STUB1, STX17, STX1A, STX2, SUFU, SUPT6H, SURF4, SYBU, SYNGR2, SYP, SYPL1, SZRD1,
TAB1, TAB3, TAF1, TAF11, TAF5L, TAGLN2, TAOK1, TARBP2, TATDN2, TBC1D10B, TBC1D14, TBC1D16, TBC1D22A, TBC1D24, TBC1D9B, TCEANC2, TCOF1, TECPR2, TENT4A, TET3, TGFBR1, TGFBR3, TGM2, THBD, THBS1,
THEM6, THRA, THRAP3, THSD4, TICRR, TIGD5, TIMP3, TINAGL1, TIPRL, TJAP1, TK2, TM4SF18, TM9SF2, TM9SF3, TMEM101, TMEM109, TMEM120A, TMEM127, TMEM129, TMEM168, TMEM182, TMEM184A, TMEM234, TMEM245, TMEM250,
TMEM256-PLSCR3, TMEM43, TMEM47, TMEM63C, TMEM80, TMEM91, TMEM94, TMPPE, TMPRSS2, TNFAIP2, TNFRSF12A, TNFRSF1A, TNFSF9, TNKS, TNPO1, TNPO2, TNRC6A, TNRC6B, TNS1, TNS4, TOMM40, TOMM6, TOMM70, TOR1A, TPPP,
TPRA1, TRABD, TRABD2B, TRAF2, TRAF4, TRAM2, TRAPPC14, TRAPPC6B, TRIM11, TRIM65, TRMT2A, TRPC4AP, TSC1, TSC22D4, TSN, TSPAN14, TSPAN9, TSSC4, TTC17, TTL, TTLL4, TTYH3, TUB, TULP4, TWF2,
TXLNA, TXN2, TXNDC5, TXNIP, U2SURP, UACA, UAP1L1, UBALD2, UBE2I, UBE2J2, UBE2N, UBE2S, UBE2W, UBE3C, UBFD1, UBL3, UBL4A, UBN1, UBQLN1, UCK1, ULK1, UNC119B, UNG, UNK, UNKL,
URB1, USF1, USP12, USP2, USP32, VANGL1, VASH1, VAV2, VCL, VCP, VCPKMT, VEGFA, VGLL4, VMA21, VPS26A, VPS37C, WAC, WDR1, WDR26, WDR45B, WDR7, WDR91, WIPI2, WIZ, WSB1,
WSB2, XPNPEP3, YAP1, YKT6, YOD1, YRDC, YWHAB, ZBTB34, ZBTB39, ZBTB4, ZBTB5, ZBTB7A, ZBTB7B, ZC3H12C, ZC3H4, ZCCHC24, ZDHHC23, ZDHHC7, ZFAND3, ZFHX3, ZFTRAF1, ZMAT3, ZMYM2, ZNF148, ZNF202,
ZNF219, ZNF24, ZNF264, ZNF268, ZNF275, ZNF282, ZNF324, ZNF346, ZNF37A, ZNF385A, ZNF394, ZNF395, ZNF512B, ZNF513, ZNF516, ZNF562, ZNF587, ZNF609, ZNF652, ZNF697, ZNF70, ZNF704, ZNF721, ZNF740, ZNF746,
ZNF747, ZNF76, ZNF764, ZNF787, ZNF792, ZNHIT1, ZSWIM4

microRNA: hsa-miR-331-3p
